Organism: Homo sapiens
Source: Harmonizome dataset COSMIC Cell Line Gene Mutation Profiles
Set type: cell line
Association: gene-cell line associations by mutation of gene in cell line
Measurement: gene mutation by data aggregation

Genes (669):
ABCA13, ABCA8, ABCA9, ABCB11, ABCB4, ABCE1, ABRA, ACADVL, ACSL1, ACTR3, ACVR1, ACVR1C, ADAM11, ADAM23, ADAM29, ADAMTS7, ADAMTSL5, ADCY2, ADGRF4, ADGRF5, ADGRG7, ADGRV1, ADORA3, AGBL2, AGPAT1,
AHNAK2, AK5, ANK1, ANKDD1A, ANKRD12, ANKRD13C, ANKRD6, ANKRD62, APLP2, ARHGEF3, ARHGEF7, ARID4B, ARL13B, ARMCX2, ASB10, ASIC5, ASXL3, ATF7IP, ATM, ATOSA, ATP11C, ATP13A2, ATP13A3, ATP6V0D2, ATP8A2,
ATR, AZIN1, BAHD1, BANP, BARX2, BBS9, BCAS1, BCORL1, BEND5, BGN, BMP2KL, BMS1, BPIFB2, BRAT1, BRIP1, BRWD3, BUD31, C1R, C2, C4BPA, C7, CA4, CACNB1, CADM3, CAMSAP1,
CAND2, CARD6, CARS1, CCDC13, CCDC73, CCDC90B, CCDC93, CCL16, CCL22, CCNH, CCT7, CD28, CD300A, CDC34, CDC42BPG, CDC73, CDH19, CDH23, CDHR1, CDKAL1, CEP112, CEP170B, CEP192, CERT1, CFB,
CGNL1, CHL1, CHMP5, CIB1, CIMAP1C, CLCN5, CLOCK, CNGA3, CNTNAP1, COA7, COBL, COL23A1, COL6A6, COMMD9, CORIN, CORO1C, COX7B2, CPZ, CRAMP1, CRIPAK, CRYBG1, CTCFL, CTNNB1, CYP2A6, CYRIA,
DCAF15, DCAF17, DCHS1, DCLK2, DCPS, DCST1, DDIT4, DDX17, DEF8, DEFA4, DEFB118, DEGS2, DENND5B, DHRS4L2, DIABLO, DICER1, DIDO1, DISP1, DLG2, DLGAP1, DLK1, DMD, DMXL1, DNAH1, DNAH17,
DNAH9, DNAJA3, DOP1B, DPP3, DPP8, DRC1, DRP2, DUOX2, DYNC1H1, E2F2, E2F7, EBNA1BP2, ECHS1, EEF1G, EFS, EHMT2, EIF3F, EIF4ENIF1, ELAPOR2, ELF3, ELN, ELOVL2, EMILIN3, ENOSF1, EPB41L4B,
EPHB1, EPX, ERBB3, ERBIN, ERICH1, ESF1, ESPL1, ESRP1, ESRRA, ESYT1, ETFB, EVX2, EXD3, EXOC7, EXOSC9, EXT2, F10, FAHD1, FAM168A, FAM227A, FAM3C, FAT1, FAT2, FAU, FBXO43,
FBXW9, FCGBP, FCRL2, FERMT2, FLCN, FLG, FLNC, FMOD, FNDC3B, FREM2, FRMPD2, FSIP2, FTH1P19, FUT6, G2E3, GABRA1, GABRG3, GAL3ST3, GARIN5B, GATAD2B, GBF1, GIMAP7, GLB1L, GLDC, GLUD2,
GMDS, GMFG, GMNN, GOLGA2, GOLIM4, GPC3, GPHRB, GPR137, GPR141, GPR155, GPR19, GPR52, GPRASP1, GPRASP2, GPX6, GRAMD2B, GRB14, GREB1, GRIA4, GRIN2A, GRM6, GUCA1B, H1-3, H2AC11, H2AC21,
H3C11, H3C13, HABP2, HAS2, HCFC1, HDAC10, HJURP, HLA-A, HLA-B, HLA-DQB1, HMCN1, HOXD9, HPCAL1, HPR, HPX, HRNR, HSPA4, HUWE1, HYDIN, IARS1, IDS, IFT43, IFT88, IGF1R, IL1RAP,
IL2RB, IL6R, IMPG2, INO80, INPP5A, INPP5B, IQCN, IQSEC3, IREB2, IRF2BP1, IRF8, ITGA10, ITGB4, ITPR3, JAK3, JAKMIP2, JCAD, KBTBD12, KBTBD4, KCNA1, KCNC1, KCNH2, KCNJ3, KCNMA1, KDM6A,
KIAA1549, KIAA1671, KIF13B, KIF5A, KIR2DL4, KLHDC1, KLHL17, KLK1, KLRC3, KMO, KMT2C, KRTAP4-5, KRTAP5-5, KRTAP5-7, KRTAP9-8, KYAT3, L1TD1, LAMA5, LAMC3, LBX1, LCN6, LCT, LDLRAP1, LGALS3, LGI4,
LGR5, LIG1, LLGL1, LMCD1, LMLN, LMOD2, LNX1, LPCAT1, LRIF1, LRP12, LRP1B, LRRC32, LTBP4, LTBR, LXN, LY6G6E, LYL1, LZTR1, MAB21L1, MACF1, MAEA, MAGI3, MAP2K7, MAP3K1, MAP3K12,
MAP3K6, MAP7, MAPK15, MAPKAPK3, MARS2, MBTPS2, MCF2, MCMBP, MCTP2, MDC1, MEFV, METTL2B, MGA, MGAM, MINK1, MLC1, MMP11, MMUT, MOGS, MORF4L1, MPHOSPH9, MRPL45, MS4A1, MS4A14, MS4A2,
MS4A4A, MTBP, MUC16, MUC21, MUC4, MYH15, MYO5B, MYOM1, NALCN, NEB, NEU1, NFATC1, NFATC2, NFIB, NFX1, NKD1, NLGN1, NLRP4, NMT1, NOS1, NPY2R, NPY4R, NTRK1, NUAK1, NUP155,
NUP188, NUP42, NUSAP1, OBSCN, OCA2, ODAD4, OGN, OR13F1, OR2G2, OR2W3, OR4C6, OR4M2, OR52E2, OR5AU1, OR5F1, ORM2, OTX2, PAPOLG, PAPPA2, PCDH17, PCDHA11, PCDHA13, PCDHA4, PCDHB16, PCGF5,
PCYOX1, PDCD4, PDE10A, PDE11A, PDE4D, PDE6B, PDS5B, PELI2, PHF20L1, PHF23, PIK3AP1, PIP5K1A, PKN3, PLA2G4E, PLA2G7, PLCG2, PLEKHD1, PLEKHF2, PLEKHH2, PLSCR2, PLXNA4, PNPLA1, POLR1A, POR, POTEF,
PPARGC1B, PPP1R3A, PPP3CC, PRAMEF1, PRG4, PROX1, PRP4K, PRPF3, PRR12, PRR23A, PRRC1, PRRC2B, PRUNE2, PRX, PSG9, PSMD4, PTGS1, PTK6, PTPRD, PTPRJ, PUF60, PUS7, PXDN, RAB11FIP2, RASA2,
RASSF3, RB1, RBM39, RBM41, RBM42, REM2, RGL1, RHAG, RIDA, RIF1, RIPPLY1, RNF10, RNF17, RNF44, RNFT1, ROBO2, ROM1, ROPN1B, RPL17, RPS19, RPS6KB2, RPS6KC1, RTL3, RTL9, RUBCNL,
RUFY2, RXRG, RYBP, RYR1, RYR2, RYR3, SACS, SAE1, SAMHD1, SAXO2, SCAMP4, SCAND3, SCNN1D, SCRIB, SDK1, SEC16B, SESN2, SETDB2, SEZ6L, SFI1, SGIP1, SH2D3C, SH3RF2, SHLD2, SIKE1,
SLAIN1, SLAMF6, SLC12A4, SLC17A8, SLC19A1, SLC1A5, SLC22A2, SLC35E4, SLC4A2, SLC5A1, SLC6A8, SLC75A1, SLCO6A1, SLIT3, SMG5, SP2, SPAG5, SPATA13, SPATA16, SPATS2, SPOCD1, SPOCK2, SPRR2A, SPSB3, SPTBN2,
SRPK2, SRSF4, SS18L1, ST3GAL1, STAG2, STARD4, STEAP4, STIM2, STK11IP, STXBP5, STYXL2, SVEP1, SYT3, SYTL2, TADA2A, TANC2, TAS2R3, TAS2R30, TBC1D4, TBCEL, TCEAL5, TDH, TDRD6, TEX11, TEX15,
TFAP2A, TGM6, TJP2, TKTL1, TLE2, TMEM132C, TMEM154, TMEM161A, TMEM71, TMEM94, TNIK, TNRC18, TNXB, TONSL, TP53, TRANK1, TRAPPC8, TREM1, TREML2, TRIM24, TRIM4, TSPOAP1, TSSK2, TTBK1, TTBK2,
TTC16, TTN, UBA1, UBAP2L, UBASH3B, UBOX5, UBXN2A, UBXN6, UFD1, UGT2A3, UGT3A1, UNC13B, UNC13D, UNC5A, URB1, USH1C, USH2A, USP37, UTP14C, VAX1, VBP1, VCAN, VIM, VPS13B, WDR54,
WIPF3, WNT1, WWC3, YLPM1, YWHAZ, ZAP70, ZBTB1, ZBTB33, ZC3H3, ZCCHC8, ZFAT, ZFHX2, ZFPL1, ZFYVE9, ZNF14, ZNF146, ZNF197, ZNF207, ZNF229, ZNF416, ZNF417, ZNF439, ZNF442, ZNF445, ZNF446,
ZNF484, ZNF496, ZNF507, ZNF516, ZNF551, ZNF560, ZNF587, ZNF587B, ZNF610, ZNF616, ZNF681, ZNF695, ZNF701, ZNF716, ZNF790, ZNF793, ZNF891, ZSWIM7, ZSWIM8

Set: HT-3
disease: carcinoma (cervix primary) (Cell Line Ontology, CLO_0004286)
